Organism: Rattus norvegicus
Source: Gene Ontology annotations
Aspect: molecular function
Evidence codes: IBA biological aspect of ancestor; IEA electronic annotation; ISO sequence orthology; ISS sequence or structural similarity

Genes annotated directly (5):
- Adcy10 (adenylate cyclase 10): enables, IBA; IEA; ISO
- Castor1: enables, IEA; ISO
- Gmppa (GDP-mannose pyrophosphorylase A): enables, ISO
- Nlrp3 (NLR family, pyrin domain containing 3): enables, ISS; IEA; ISO
- Pyroxd1 (pyridine nucleotide-disulphide oxidoreductase domain 1): enables, ISO

Further genes annotated to more specific terms (73):
Arfip2, Aunip, Dctn1, Dmc1, Efcab9, Efhb, Efhd1, Efhd2, Egln2, Ercc6, Gck, Gckr, Gcn1, Gltp, Hdac6, Ica1, Ica1l, Map3k20, Micu1, Micu2, Micu3, Mlh1, Mlh3, Msh2, Msh3,
Msh4, Msh5, Msh6, Ndufs2, Osbpl1a, Park7, Pelo, Pick1, Pkd2l1, Pms1, Pms2, Rab7a, Rad23b, Rad51, Rad51b, Rad51c, Rad51d, Rilp, Sar1a, Sar1b, Scn7a, Sirt6, Slc38a9, Slc39a4, Syt1,
Syt10, Syt11, Syt12, Syt13, Syt15, Syt17, Syt2, Syt3, Syt4, Syt5, Syt6, Syt7, Syt8, Syt9, Tmem63a, Tmem63b, Tmem63c, Trpa1, Trpv4, Xpc, Xrcc2, Xrcc3, Zfp598

GO term: molecular sensor activity
Binding to a molecule and eliciting a change in the protein's activity in response to the intracellular level of that molecule.
Identifier: GO:0140299
Synonyms: small molecular sensor activity; small molecule sensing activity
Parent terms: is a molecular function regulator activity
Child terms with annotated genes: osmosensor activity (7); oxygen sensor activity (3); lipid sensor activity (6); membrane curvature sensor activity (4); DNA damage sensor activity (21); metal ion sensor activity (23); amino acid sensor activity (3); glucose sensor activity (2); stalled ribosome sensor activity (4)
